extrinsic component of membrane
Homo sapiens, Harmonizome dataset COMPARTMENTS Text-mining Protein Localization Evidence Scores

The component of a membrane consisting of gene products and protein complexes that are loosely bound to one of its surfaces, but not integrated into the hydrophobic region. (Gene Ontology, GO_0019898)

Set type: cellular component
Association: protein-cellular component associations from automated text-mining of biomedical literature
Measurement: association by text-mining

Genes (537):
CDH1, CTNNB1, SUCLG2, GNAQ, CTNND1, ADCY2, JUP, RGS4, CDH2, RGS2, GNB3, HBG2, CDH5, RHO, RGS3, RGS16, RGS14, RGS8, ARHGEF1, RGS12, CTNNA1, PDC, RIC8A, RGS5, GNAS,
PLEK, GNB5, SRC, AKT1, RGS7, RGS6, CDC42, TJP1, RGS1, GRK2, AFDN, ARHGEF12, CTNNA3, PLCB2, RGS19, GPSM1, ARVCF, RAC1, CTNND2, RAC3, GNGT2, GNA11, GNAI2, RAC2, MCF2,
ADRB2, ARRB1, PDCL, NECTIN1, RGS11, HRAS, PKP4, RGS10, MBTPS1, VCL, HNF4A, FNDC1, RGS18, RIC8B, ARHGEF25, GNG2, OCLN, PIK3CG, GPHN, APC, RACK1, GPSM3, GNA15, RGS20, RAPSN,
RASA1, GNGT1, CTNNA2, ZHX2, GNAZ, AXIN1, RASD1, CUBN, CCDC88A, CDH6, GPR176, KCNJ3, S1PR2, RAP2B, RASD2, GNA13, EGFR, RGS17, IQGAP1, GNAT2, HGF, F2R, NGB, CDH11, TMTC1,
RAB1B, S1PR1, CDKN2A, SAR1A, MET, CALM3, CALM1, CALM2, NUCB1, FZD2, PLEKHG2, LRPAP1, GNA12, NME2, GNG5, ARRB2, AP1AR, CAV1, RGS9, LGR4, ARF3, CDH9, GNB4, PKD1, GRK1,
EPB41, JUN, SVIL, GNAT1, GUCY2F, PLCB1, S1PR4, FYN, PCDH12, SRF, ERBB2, EDN1, SUCLG1, PIK3CB, ANK1, WDR26, CHRM2, ADRA2A, CDH13, CDH4, CD47, C5AR1, GNAO1, GNB1, ARHGAP1,
PTH, CHRM1, PREX2, CTNNAL1, KNG1, DAG1, INS, CDH15, GNG3, MPP1, CCND1, DSP, NME4, CXCL12, PTPN3, KCTD12, TIMM44, JAKMIP2, PLD2, VEZT, ARF1, LGR6, EZR, DSG3, IGF1,
GNRHR, EPCAM, CGB1, CCDC88C, GSTA3, GSTA4, GSTA2, ITCH, PRB1, SMO, GSTA1, ESAM, GPR68, KCNJ12, PEX16, BTK, GOLGA4, AGTR1, PLEKHA6, GRB2, LPAR2, NME3, PLCG1, WNT3A, LRP2,
FZD1, GNAI3, RRAS2, ITK, NME1-NME2, GNG10, SSX2IP, FRMPD1, LIMA1, PLCH1, PRKD1, GOLPH3, CCR8, PLCB3, DNAJC14, ATP13A4, PIK3CA, TGOLN2, RAB8A, DVL1, MAPK8, DMD, CDH3, ZNF639, FPR1,
ARF6, GJA1, PICK1, AMN, KRAS, KCNJ5, S1PR5, AKAP13, CD44, TRIM47, ARHGEF17, BMX, LEF1, NPS, PTEN, CGA, AKAP10, ACKR5, MUC1, EEA1, CDH8, GNA14, KCNH3, REM1, IGF1R,
HERC1, RGS22, GRIP1, PTPN11, KAZN, GNAT3, FRMPD2, RAP1B, LYN, WNT1, NEXN, FKTN, LGR5, CYTH2, MGAM, CSK, PAQR9, FOS, XIRP1, SAG, CASR, MBP, TTC1, TP53, FLOT1,
GIPC1, AMOTL1, SNTG1, AXIN2, PTGS2, ADCY10, RSPO1, FGFR2, CLK2, NMB, PTPN12, TJP2, TFF3, S1PR3, MTHFD2L, MYLK, BNIP1, RDX, POMT2, DUSP18, CHRM3, DACT1, XIRP2, RAP2A, TXK,
FN1, TMEM47, CGN, CDH18, GLCE, PTH1R, PIK3R6, EDNRA, TULP2, CDH7, PAFAH1B3, STOML1, OPRM1, NRAS, CCL13, PLCB4, SERPINE2, ICAM1, MSN, RAP1A, PTPRD, SCTR, CDH19, PLA2G1B, SEC16A,
LANCL1, GPR4, EYA2, CDC123, PTPA, CBLIF, CLDN14, AP1G1, CAV3, NME1, LHX4, RAB1A, GNG11, SCUBE1, PAK4, PLD1, GRP, TAS1R1, ARHGEF9, POMT1, VEGFA, OR51E2, CLDN1, TIMM23, SCUBE2,
NKTR, CLDN7, TULP1, SCUBE3, MDGA2, SNTB1, NGF, VPS29, SNTG2, LMO7, GIT2, PAQR6, PI3, CXCR2, CRCP, DNAH8, SYTL1, STAT3, OPN5, CCR3, GRM5, HADHA, DRD2, NRG4, CDH10,
SYK, TBXA2R, CXCR5, HAX1, RASGRF1, MAP4K2, CCR5, GIPC2, POMGNT1, STARD9, INSR, SCGB2A2, PHPT1, ANXA2, MMP2, TNFAIP1, PKP2, CHRNG, FZD6, MGAT5, PAK1, GSN, SNX12, LCK, UBXN11,
KLRG1, MGAT3, SPHK1, RHEBL1, TRDMT1, CCL1, RAB3A, CSF1, RARRES2, GNAI1, E2F8, PTK2B, TRPM1, PKP3, CSN1S1, CAVIN1, CLDN9, STX18, SPTB, NMT1, DVL3, PTGER1, DSC2, DNM2, PXN,
KCNN4, NAPA, FGF2, PDGFRB, ADCYAP1, GPR6, SEC16B, CAPRIN2, PDE3B, GUK1, DECR1, MMP9, NDUFB11, SSX4, SSX4B, MAP3K12, NSF, F2RL1, PGA4, PGA3, GBP1, PTHLH, PSEN1, CAV2, PAGE5,
ZNF787, OXTR, NMBR, TNK2, CNR1, ARHGEF3, TRAF3, MICOS13, ICMT, TAC1, CXCL8, PIK3CD, MYL2, STMN2, KLHL2, PCLAF, KSR1, TAS1R3, BCL2L11, NOL3, PTGER3, CACNA1B, PPP1R9B, GLP2R, KCNJ14,
PTGIR, GABBR1, GLI1, CXCR1, PAQR3, LIPI, CCR1, RAP1GAP, HADHB, RND1, NF1, RBPJL, ADCY5, ADGRG6, SYNE1, CFTR, MAPK3, RPS6KB1, GPSM2, PTGER4, CETN1, MIR27B, PLCH2, CCK, VNN2,
TULP3, LTB4R, IRS1, KLRB1, WNT9B, ATF6B, TMEM11, OPRL1, CREB1, FPR3, OPN4, PROKR2, RAPGEF3, TSHR, LCP1, ZP3, DSG2, YES1, GRPR, RPS6, NME7, RAB3B, PSMC6, TFF2, CXCL11,
MPDZ, LRRTM2, DDI1, TMED2, LCMT1, MAP2K1, ATN1, GLP1R, ADCY6, SST, SEMA3D, ARHGEF18
